Z-PRO-PROLINAL
Homo sapiens, DGIdb

Targets (4):
- MAPT (microtubule associated protein tau): DTC
- ALDH1A1 (aldehyde dehydrogenase 1 family member A1): DTC
- EHMT2 (euchromatic histone lysine methyltransferase 2): DTC
- VDR (vitamin D receptor): DTC
